GTPase regulator activity (GO:0030695)
Caenorhabditis elegans, WormEnrichr library GO Molecular Function 2018

Set type: genes annotated to a Gene Ontology molecular function

Genes (59):
- ags-3 (Activator of G protein signaling;TPR_REGION domain-containing protein;Tetratricopeptide repeat protein 28)
- ced-5 (Dedicator of cytokinesis protein 1)
- ced-9 (Apoptosis regulator ced-9)
- cyk-4 (Rac GTPase-activating protein 1)
- depd-5 (DEP domain-containing protein)
- eat-16 (RGS domain-containing protein;Regulator of G-protein signaling 7)
- eat-17 (Rab GTPase-activating protein eat-17)
- gap-1 (C2 domain-containing protein;GTPase Activating Protein family;Ras GTPase-activating protein gap-1)
- gap-2 (Ras GTPase-activating protein gap-2)
- gpr-1 (G-protein regulator 1)
- gpr-2 (G-protein regulator 2)
- hgap-1 (Rap-GAP domain-containing protein)
- hgap-2 (Ral GTPase-activating protein subunit alpha/beta N-terminal domain-containing protein;Rap-GAP domain-containing protein)
- lgl-1 (Lethal giant larvae homologue 2 domain-containing protein)
- npp-16 (Nuclear pore complex protein npp-16)
- npp-9 (Nuclear Pore complex Protein)
- pac-1 (GTPase-activating protein pac-1;PH domain-containing protein;Rho-GAP domain-containing protein)
- ran-5 (RanBD1 domain-containing protein)
- rbg-1 (Rab3 GTPase-activating protein catalytic subunit)
- rbg-3 (Rab-GAP TBC domain-containing protein)
- rfgp-2 (ARF GTPase activating Protein)
- rga-1 (Rho GTPase-activating protein 68F;Rho-GAP domain-containing protein)
- rga-2 (Rho GTPase-activating protein 20)
- rga-3 (Rho-GAP domain-containing protein)
- rga-4 (Rho-GAP domain-containing protein)
- rga-8 (Rho-GAP domain-containing protein)
- rga-9 (Rho-GAP domain-containing protein)
- rgl-1 (Ral guanine nucleotide dissociation stimulator-like 1)
- rgs-1 (RGS domain-containing protein;Regulator of G-protein signaling rgs-1)
- rgs-2 (RGS domain-containing protein;Regulator of G-protein signaling rgs-2)
- rgs-7 (C2 domain-containing protein;RGS domain-containing protein;Regulator of G-protein signaling rgs-7)
- ric-8 (Chaperone ric-8;Synembryn;Synembryn-A)
- rrc-1 (GTPase-activating protein rrc-1)
- rund-1 (RUN domain-containing protein)
- sec-12 (WD_REPEATS_REGION domain-containing protein)
- sec-23 (Protein transport protein SEC23)
- srgp-1 (Rho-GAP domain-containing protein)
- syd-1 (Rho GTPase-activating protein syd-1)
- T04C9.1 (Rho GTPase-activating protein 26;SH3 domain-containing protein)
- tbc-10 (Rab-GAP TBC domain-containing protein)
- tbc-11 (Rab GTPase-activating protein tbc-11)
- tbc-12 (Rab-GAP TBC domain-containing protein)
- tbc-13 (TBC1 domain family member 13)
- tbc-14 (TBC1 domain family member 15)
- tbc-16 (Rab-GAP TBC domain-containing protein)
- tbc-17 (CRC domain-containing protein;Rab-GAP TBC domain-containing protein)
- tbc-18 (RUN and TBC1 domain-containing protein 3)
- tbc-19 (TBC1 domain family member 2B)
- tbc-2 (PH domain-containing protein)
- tbc-20 (Rab-GAP TBC domain-containing protein)
- tbc-3 (Rab-GAP TBC domain-containing protein)
- tbc-6 (Growth hormone-regulated TBC protein 6)
- tbc-8 (Rab GTPase-activating protein tbc-8)
- tbc-9 (Rab-GAP TBC domain-containing protein)
- tbcd-1 (Tubulin-specific chaperone D)
- tbck-1 (TBC domain-containing protein kinase-like protein)
- tom-1 (Lethal giant larvae homologue 2 domain-containing protein;V-SNARE coiled-coil homology domain-containing protein)
- Y92H12BL.4 (MTTase N-terminal domain-containing protein)
- Y92H12BM.1 (WW domain-containing protein)
